Organism: Homo sapiens
Source: DGIdb

Targets (4):
- CTLA4 (cytotoxic T-lymphocyte associated protein 4): NCI
- ITGB2 (integrin subunit beta 2): NCI
- PRL (prolactin): NCI
- TXNIP (thioredoxin interacting protein): NCI

Compound: RECOMBINANT FAS LIGAND
